# acetyl-CoA catabolic process (GO:0046356)

Organism: Mus musculus
Source: miEAA, GO Annotations indirect mature

microRNAs (11):
mmu-miR-5127, mmu-miR-127-3p, mmu-miR-380-3p, mmu-miR-302a-3p, mmu-miR-302b-3p, mmu-miR-295-3p, mmu-miR-105, mmu-miR-294-3p, mmu-miR-302d-3p, mmu-miR-291a-3p, mmu-miR-150-5p
